# platelet aggregation

Organism: Danio rerio
Source: ZFIN single-gene phenotypes, by affected structure or process
Aspect: biological process

The adhesion of one platelet to one or more other platelets via adhesion molecules.

Genes whose perturbation gives this phenotype (6):
- bambia (BMP and activin membrane bound inhibitor a): (disrupted) WT + MO1-bambia ZDB-PUB-090106-23; (disrupted) WT + MO2-bambia ZDB-PUB-090106-23
- dcbld2 (discoidin, CUB and LCCL domain containing 2): (disrupted) WT + MO2-dcbld2 ZDB-PUB-090106-23; (disrupted) WT + MO1-dcbld2 ZDB-PUB-090106-23
- esama (endothelial cell adhesion molecule a): (disrupted) WT + MO1-esama ZDB-PUB-090106-23
- f8 (coagulation factor VIII, procoagulant component): (disrupted) WT + MO2-f8 ZDB-PUB-090106-23
- itga2b (integrin subunit alpha 2b): (disrupted) WT + MO1-itga2b ZDB-PUB-090106-23
- lrrc32 (leucine rich repeat containing 32): (disrupted) WT + MO2-lrrc32 ZDB-PUB-090106-23; (disrupted) WT + MO1-lrrc32 ZDB-PUB-090106-23

Identifier: GO:0070527
Synonyms: blood platelet aggregation
Parent terms: is a homotypic cell-cell adhesion; part of platelet activation
